Compound: WAY-277984
Species: Homo sapiens
Database: Probes & Drugs

Targets (4):
- ALDH1A1 (aldehyde dehydrogenase 1 family member A1): biochemical pActivity 4.65
- AMPC: biochemical pActivity 4.35
- LMNA (lamin A/C): biochemical pActivity 4.45
- RORC (RAR related orphan receptor C): biochemical pActivity 4.55
